Factor: DNMT1 (DNA methyltransferase 1)
Species: Homo sapiens
Database: GTRD 20.06
Method: at least one ChIP-seq meta-cluster of the factor in the promoter, -1000 to +100 bp from the transcription start site

Bound genes (253):
ABHD17B, AC005828.4, AC019349.1, AC026495.1, AC067817.1, AC108751.4, ACTN1, ADGRF4, ADGRG6, AF111167.1, AFDN, AHI1, AL161640.1, AL359397.1, ALKBH1, AMPD2, ANKIB1, ANXA11, ARFRP1, ARHGAP24, ATL2, BAZ2B, BLOC1S2, BRCA1, BRF1,
BSDC1, C3, C9orf85, CCDC146, CCDC174, CCDC71, CCNB2, CDK4, CDKL1, CENATAC, CFDP1, CHMP4B, CLASP1, CLCN3, CLDN14-AS1, CMC1, CNOT2, CNOT9, COA1, COL8A2, CORO1C, CROCCP2, CUEDC1, DAAM1, DAZAP1,
DHX8, DMAC2L, DNAJC14, DNM2, DUX4L18, EFHB, EGLN3, ELP3, ENSG00000186301, ENSG00000213228, ENSG00000214439, ENSG00000230021, ENSG00000236519, ENSG00000248288, ENSG00000250666, ENSG00000253819, ENSG00000255121, ENSG00000257221, ENSG00000258711, ENSG00000263293, ENSG00000263963, ENSG00000264914, ENSG00000264920, ENSG00000268869, ENSG00000272662,
ENSG00000273154, ENSG00000278952, ENSG00000280326, EPRS1, ERCC1, EXOSC4, FBXO36, FCHSD2, FHIP1B, FOSB, FUZ, FZD5, GBA1, GDE1, GFM1, GHR, GIPR, GPATCH3, HDDC2, HEMK1, HIKESHI, HSD17B8, HUS1, INPP4B, INTS4,
IQANK1, KCNN4, KDM4B, KLHL4, KRIT1, KRTCAP2, LAD1, LAMB1, LAS1L, LINC01558, LINC02380, LINC03129, LIX1L-AS1, LMO7, LOC105372480, LOC124900268, LOC124904154, LRRC27, MAP3K7CL, MAPRE3, MBL2, MCAM, MDM2, MED25, METAP1,
METTL17, MGLL, MIR4664, MIR584, MIR638, MRPL20, MRPS28, MRPS33, MT-RNR1, MT-TE, MT-TF, MT-TT, MTCO3P12, MTHFD1L, MTND5P11, NACA4P, NCF2, NDUFAF6, NME1, NME1-NME2, NOSIP, NRP1, NUP37, OTUD6B, OTUD6B-AS1,
PARL, PARN, PARPBP, PDE4A, PGAM1, PHB1, PITPNM2, PLD1, PLEKHM1, POLG2, PPIF, PPP2R5A, PRANCR, PRKCH, PRKCZ, PRRG2, PSMD14, PSMD14-DT, PSMD2, PWWP2A, RAB36, RAB5IF, RABGEF1P1, RANBP1, RBM8A,
RCC1, RNA5SP320, RNA5SP448, RNF121, RNU6ATAC32P, RPRD1B, RPS6KA1, RPS6KB1, RPSAP31, RPTOR, RRP12, RSPH14, SACK1H, SCAP, SERINC2, SETD4, SETD5, SH3TC2-DT, SIPA1L2, SLC25A16, SLC25A34, SLC25A6, SLIRP, SMAD6, SMARCD2,
SMIM31, SMYD5, SP2, SPEF1, SPRED2, SRC, SRFBP1, SRGN, STOML2, STX7, SUN1, SYBU, SYNC, TIMMDC1, TINAGL1, TLE4, TM4SF1, TM4SF1-AS1, TMED4, TMEM198B, TMX1, TNIP2, TRAF1, TRIB1, TRIM46,
TRIP12, TRMT2A, TTC12, TTC12-DT, TTI1, TTI2, TTLL12, TUBD1, TXNIP, UBALD2, UBE2G2, UGT2B7, USP37, USP48, USP54, VAV1, VDAC2, VTRNA1-2, XNDC1N, YOD1, ZFR, ZGPAT, ZHX1, ZHX1-C8orf76, ZNF3,
ZNF341-AS1, ZNF7, ZNHIT2
